Organism: Homo sapiens
Source: miEAA, NPInter mature

microRNAs (1):
- hsa-miR-106a-3p

microRNA set: RP11-470M17.2
